calcium/calmodulin-dependent protein kinase activity
Saccharomyces cerevisiae S288C, Gene Ontology annotations

Calmodulin-dependent catalysis of the reactions: ATP + a protein serine = ADP + protein serine phosphate; and ATP + a protein threonine = ADP + protein threonine phosphate. This activity require the presence of calcium-bound calmodulin.

Identifier: GO:0004683
Synonyms: Ca2+/CaM-dependent kinase activity; calcium- and calmodulin-dependent protein kinase activity; calmodulin regulated protein kinase activity; calmodulin-dependent protein kinase activity
Parent terms: is a protein serine/threonine kinase activity
Aspect: molecular function
Evidence codes: IBA biological aspect of ancestor; IDA direct assay; IEA electronic annotation

Genes annotated directly (4):
- CMK1 (calmodulin-dependent protein kinase CMK1): enables, IDA PMID:2061341; IEA; IBA
- CMK2 (calmodulin-dependent protein kinase CMK2): enables, IDA (has input CMK2) PMID:2061341; IEA; IBA
- NNK1 (protein kinase NNK1): enables, IBA
- TDA1 (protein kinase TDA1): enables, IBA
